GO term: precatalytic spliceosome
Species: Xenopus laevis
Database: Gene Ontology annotations
Description: A spliceosomal complex that is formed by the recruitment of a preassembled U5-containing tri-snRNP to the prespliceosome. Although all 5 snRNPs are present, the precatalytic spliceosome is catalytically inactive. The precatalytic spliceosome includes many proteins in addition to those found in the associated snRNPs.
Identifier: GO:0071011
Parent terms: is a spliceosomal complex
Child terms with annotated genes: U2-type precatalytic spliceosome (8)
Aspect: cellular component
Evidence codes: IEA electronic annotation

Genes annotated directly (1):
- sf3b5.S (splicing factor 3b subunit 5 S homeolog): part of, IEA

Further genes annotated to more specific terms (8):
cwc22.S snrpf.S snrpd3.L smu1.S prpf31.S prpf38a.S snu13.S cwc27.S
